GO term: diphthine methyl ester synthase activity
Species: Mus musculus
Database: Gene Ontology annotations
Description: Catalysis of the reaction: 2-[(3S)-amino-3-carboxypropyl]-L-histidyl-[translation elongation factor 2] + 4 S-adenosyl-L-methionine = diphthine methyl ester-[translation elongation factor 2] + 3 H+ + 4 S-adenosyl-L-homocysteine.
Identifier: GO:0141133
Parent terms: is a protein methyltransferase activity; is a S-adenosylmethionine-dependent methyltransferase activity
Aspect: molecular function
Evidence codes: IEA electronic annotation; ISO sequence orthology

Genes annotated directly (1):
- Dph5 (diphthamide biosynthesis 5): enables, IEA; ISO
